Organism: Homo sapiens
Source: miEAA, miRTarBase mature

microRNAs (108):
hsa-miR-1248, hsa-miR-1273h-5p, hsa-miR-187-3p, hsa-miR-203a-3p, hsa-miR-210-5p, hsa-miR-2110, hsa-miR-2276-3p, hsa-miR-24-3p, hsa-miR-25-3p, hsa-miR-30a-5p, hsa-miR-30b-3p, hsa-miR-30b-5p, hsa-miR-30c-1-3p, hsa-miR-30c-2-3p, hsa-miR-30c-5p, hsa-miR-30d-5p, hsa-miR-30e-5p, hsa-miR-3122, hsa-miR-3140-3p, hsa-miR-3157-5p, hsa-miR-3179, hsa-miR-3190-5p, hsa-miR-32-5p, hsa-miR-3202, hsa-miR-340-3p,
hsa-miR-3611, hsa-miR-363-3p, hsa-miR-367-3p, hsa-miR-3672, hsa-miR-3689a-3p, hsa-miR-3689b-3p, hsa-miR-3689c, hsa-miR-3689d, hsa-miR-377-5p, hsa-miR-383-3p, hsa-miR-3913-5p, hsa-miR-3926, hsa-miR-4271, hsa-miR-4279, hsa-miR-4284, hsa-miR-4317, hsa-miR-4325, hsa-miR-450a-1-3p, hsa-miR-4537, hsa-miR-455-3p, hsa-miR-4684-5p, hsa-miR-4691-3p, hsa-miR-4693-3p, hsa-miR-4725-3p, hsa-miR-4747-5p,
hsa-miR-4749-3p, hsa-miR-4761-5p, hsa-miR-4786-5p, hsa-miR-491-5p, hsa-miR-5196-5p, hsa-miR-548ac, hsa-miR-548ae-3p, hsa-miR-548ag, hsa-miR-548ah-3p, hsa-miR-548ai, hsa-miR-548aj-3p, hsa-miR-548am-3p, hsa-miR-548aq-3p, hsa-miR-548ba, hsa-miR-548bb-3p, hsa-miR-548d-3p, hsa-miR-548h-3p, hsa-miR-548j-3p, hsa-miR-548s, hsa-miR-548x-3p, hsa-miR-548z, hsa-miR-570-5p, hsa-miR-6086, hsa-miR-6134, hsa-miR-616-3p,
hsa-miR-630, hsa-miR-6499-3p, hsa-miR-6513-5p, hsa-miR-6516-5p, hsa-miR-665, hsa-miR-6731-5p, hsa-miR-6771-3p, hsa-miR-6774-3p, hsa-miR-6779-5p, hsa-miR-6780a-5p, hsa-miR-6780b-5p, hsa-miR-6783-5p, hsa-miR-6787-3p, hsa-miR-6788-5p, hsa-miR-6801-3p, hsa-miR-6810-3p, hsa-miR-6827-3p, hsa-miR-6840-3p, hsa-miR-6849-3p, hsa-miR-6851-5p, hsa-miR-6864-3p, hsa-miR-6878-5p, hsa-miR-6880-5p, hsa-miR-7109-3p, hsa-miR-769-5p,
hsa-miR-7703, hsa-miR-7706, hsa-miR-7847-3p, hsa-miR-7977, hsa-miR-8085, hsa-miR-887-5p, hsa-miR-92a-3p, hsa-miR-92b-3p

microRNA set: MRO
